Curated Gene Ontology annotations of one organism
Evidence codes: EXP inferred from experiment; ISS sequence or structural similarity

beta-D-glucose oxidase activity (molecular function, GO:0046562)
- P81156 (Glucose oxidase): enables, EXP PMID:15450808; enables, EXP PMID:21040747; enables, EXP PMID:9546178

cytoplasm (cellular component, GO:0005737)
- P81156: located in, ISS

extracellular region (cellular component, GO:0005576)
- P81156: located in, ISS

Organism: Penicillium amagasakiense
